Organism: Homo sapiens
Source: Gene Ontology annotations
Aspect: biological process
Evidence codes: IEA electronic annotation; IMP mutant phenotype

Genes annotated directly (2):
- KPNA2 (karyopherin subunit alpha 2): acts upstream of or within, IMP PMID:28189564 | involved in, IEA
- KPNA6 (karyopherin subunit alpha 6): acts upstream of or within, IMP PMID:28189564

GO term: entry of viral genome into host nucleus through nuclear pore complex via importin
Viral penetration into the host nucleus where the viral genome passes through the nuclear pore complex (NPC) using the cellular importin transport machinery.
Identifier: GO:0075506
Synonyms: entry of viral genome into host nucleus via cellular importin transport through the nuclear pore complex
Parent terms: is a viral penetration into host nucleus
